Pemphigoid, Benign Mucous Membrane
Homo sapiens, Harmonizome dataset DisGeNET Gene-Disease Associations

Link: https://www.disgenet.org/browser/0/1/0/C0030804
Set type: disease
Association: gene-disease associations curated from genetic association studies
Measurement: genetic association by data aggregation from genome-wide association and other genetic association studies

Genes (18):
C5AR1 CD274 COL17A1 CXCL8 CXCR1 HLA-DQB1 HLA-DRB1 IFNG IL1A IL1B IL1RN IL4 IL5 LAD1 PTGER3 RBM45 SERPINH1 TGFB1
